GO term: mature chylomicron
Species: Macaca mulatta
Database: Gene Ontology annotations
Description: A chylomicron that contains apolipoprotein C2 (APOC2), a cofactor for lipoprotein lipase (LPL) activity, and has a mean diameter of 500 nm and density of 0.95g/ml. Mature chylomicron particles transport exogenous (dietary) lipids from the intestines to other body tissues, via the blood and lymph.
Identifier: GO:0034359
Parent terms: is a chylomicron
Aspect: cellular component
Evidence codes: IBA biological aspect of ancestor; IEA electronic annotation

Genes annotated directly (1):
- APOB (apolipoprotein B): part of, IBA; IEA
